Organism: Homo sapiens
Source: miEAA, GO Annotations indirect mature

microRNAs (208):
hsa-let-7a-5p, hsa-let-7b-5p, hsa-let-7d-5p, hsa-let-7i-5p, hsa-miR-1-3p, hsa-miR-106a-5p, hsa-miR-106b-5p, hsa-miR-122-5p, hsa-miR-1234-3p, hsa-miR-1236-3p, hsa-miR-1238-3p, hsa-miR-124-3p, hsa-miR-125b-5p, hsa-miR-1277-5p, hsa-miR-1285-3p, hsa-miR-130a-3p, hsa-miR-133a-3p, hsa-miR-135b-5p, hsa-miR-137-3p, hsa-miR-140-3p, hsa-miR-1468-3p, hsa-miR-146a-3p, hsa-miR-146a-5p, hsa-miR-146b-5p, hsa-miR-148a-3p,
hsa-miR-150-5p, hsa-miR-152-3p, hsa-miR-155-5p, hsa-miR-16-5p, hsa-miR-17-5p, hsa-miR-181a-5p, hsa-miR-181b-2-3p, hsa-miR-181b-5p, hsa-miR-183-3p, hsa-miR-186-3p, hsa-miR-18a-3p, hsa-miR-190a-3p, hsa-miR-1910-5p, hsa-miR-192-5p, hsa-miR-199a-5p, hsa-miR-19a-3p, hsa-miR-19a-5p, hsa-miR-19b-1-5p, hsa-miR-19b-2-5p, hsa-miR-19b-3p, hsa-miR-200a-5p, hsa-miR-200b-5p, hsa-miR-2052, hsa-miR-20a-5p, hsa-miR-20b-5p,
hsa-miR-21-5p, hsa-miR-215-5p, hsa-miR-223-3p, hsa-miR-2355-5p, hsa-miR-24-3p, hsa-miR-25-3p, hsa-miR-26b-5p, hsa-miR-29a-3p, hsa-miR-29b-3p, hsa-miR-29c-3p, hsa-miR-301a-5p, hsa-miR-301b-5p, hsa-miR-302a-3p, hsa-miR-302b-3p, hsa-miR-302c-3p, hsa-miR-302d-3p, hsa-miR-302e, hsa-miR-30a-5p, hsa-miR-3129-3p, hsa-miR-3157-5p, hsa-miR-3163, hsa-miR-3187-5p, hsa-miR-32-5p, hsa-miR-335-5p, hsa-miR-340-5p,
hsa-miR-3609, hsa-miR-361-3p, hsa-miR-3620-3p, hsa-miR-363-3p, hsa-miR-3658, hsa-miR-365a-3p, hsa-miR-365b-3p, hsa-miR-3662, hsa-miR-3667-3p, hsa-miR-367-3p, hsa-miR-3675-3p, hsa-miR-3714, hsa-miR-372-3p, hsa-miR-373-3p, hsa-miR-375-3p, hsa-miR-378g, hsa-miR-383-3p, hsa-miR-3910, hsa-miR-3921, hsa-miR-3925-3p, hsa-miR-3927-5p, hsa-miR-3976, hsa-miR-425-5p, hsa-miR-4258, hsa-miR-4264,
hsa-miR-4279, hsa-miR-4286, hsa-miR-4287, hsa-miR-429, hsa-miR-4314, hsa-miR-4438, hsa-miR-4486, hsa-miR-4502, hsa-miR-4534, hsa-miR-455-3p, hsa-miR-4650-5p, hsa-miR-4653-3p, hsa-miR-4653-5p, hsa-miR-4659a-3p, hsa-miR-4659b-3p, hsa-miR-4667-3p, hsa-miR-4685-3p, hsa-miR-4688, hsa-miR-4691-3p, hsa-miR-4694-3p, hsa-miR-4698, hsa-miR-4703-3p, hsa-miR-4712-5p, hsa-miR-4714-3p, hsa-miR-4731-5p,
hsa-miR-4738-3p, hsa-miR-4742-3p, hsa-miR-4796-3p, hsa-miR-486-5p, hsa-miR-5003-3p, hsa-miR-5008-3p, hsa-miR-5011-5p, hsa-miR-503-3p, hsa-miR-506-3p, hsa-miR-5088-3p, hsa-miR-512-3p, hsa-miR-515-5p, hsa-miR-5189-5p, hsa-miR-519d-3p, hsa-miR-519e-5p, hsa-miR-520a-3p, hsa-miR-520b-3p, hsa-miR-520c-3p, hsa-miR-520d-3p, hsa-miR-520e-3p, hsa-miR-520g-3p, hsa-miR-520h, hsa-miR-526b-3p, hsa-miR-526b-5p, hsa-miR-548ah-5p,
hsa-miR-548az-5p, hsa-miR-548e-5p, hsa-miR-548g-3p, hsa-miR-548n, hsa-miR-548t-5p, hsa-miR-5571-5p, hsa-miR-5583-5p, hsa-miR-5589-5p, hsa-miR-5694, hsa-miR-586, hsa-miR-593-5p, hsa-miR-600, hsa-miR-6077, hsa-miR-6085, hsa-miR-612, hsa-miR-619-5p, hsa-miR-627-3p, hsa-miR-629-3p, hsa-miR-630, hsa-miR-6506-5p, hsa-miR-6514-5p, hsa-miR-660-3p, hsa-miR-670-3p, hsa-miR-6737-3p, hsa-miR-6743-5p,
hsa-miR-6749-3p, hsa-miR-675-5p, hsa-miR-6758-5p, hsa-miR-6778-3p, hsa-miR-6780a-3p, hsa-miR-6787-3p, hsa-miR-6789-5p, hsa-miR-6795-3p, hsa-miR-6813-5p, hsa-miR-6826-3p, hsa-miR-6835-3p, hsa-miR-6856-5p, hsa-miR-6860, hsa-miR-6881-3p, hsa-miR-6887-3p, hsa-miR-6889-3p, hsa-miR-6890-3p, hsa-miR-7-5p, hsa-miR-7107-5p, hsa-miR-7108-3p, hsa-miR-7151-3p, hsa-miR-7157-3p, hsa-miR-758-3p, hsa-miR-766-3p, hsa-miR-767-5p,
hsa-miR-770-5p, hsa-miR-8082, hsa-miR-877-3p, hsa-miR-9-5p, hsa-miR-92a-3p, hsa-miR-92b-3p, hsa-miR-93-5p, hsa-miR-942-5p

microRNA set: negative regulation of osteoclast differentiation (GO:0045671)
